TCF24 (transcription factor 24)
Homo sapiens, ChEA3 tissue library, cervix

Content: genes co-expressed with the factor in samples of this tissue

Co-expressed genes (300):
LRPPRC, XPO5, NUP160, ANAPC5, POLR1B, IARS1, METTL3, PTCD3, ANAPC1, ANAPC7, ZNF195, NUDT13, CPSF6, SPIN3, PTCD2, SFMBT1, LETMD1, CELF1, NR2C2, TLL1, EXOG, MLH1, LARS1, XPO1, SHTN1,
TASOR2, IDE, MMS19, USP24, SLC38A1, SCO1, MRPS25, DHX15, USP13, KCTD9P1, NUP88, NFXL1, GTF2H2C_2, NSMCE4A, TUT4, EPRS1, DDX17, PTPN4, TRAF5, AHCTF1, IREB2, MARCHF6, TTC19, FBXO9, WDR75,
ERCC3, FANCI, SRD5A1, DENND5B, SCML1, PRKDC, RAF1, ACAD8, NUP98, NAA25, FAN1, AC064850.4, FNBP4, MPHOSPH9, SLC11A2, ZNF621, TARBP1, AC012512.1, YTHDC2, ATR, ENOSF1, OTUD3, ZNF300, PDE1A, NAP1L4,
SUPV3L1, NUP107, CH17-258A22.4, WDR33, WDR35, SLC25A36, THOC5, PRMT3, INTS4, HERC2P9, HEATR1, SRSF10, CCNL2, MON2, YY2, INTS10, COG2, XPOT, ACAD11, SLC10A5, PRTG, AC011330.5, ZBTB37, HERC2P2, ABI2,
KCNG3, GNL3, KNTC1, MARS1, SLC7A6, SCML2, RP11-30L15.4, SNAP25, SPIN2B, AC243945.1, ACACA, WDR11, PDE8A, HECTD2, POTEF, SFXN4, CPS1, GFM1, CTPS1, ZNF623, CREBZF, TBC1D31, ZDBF2, LSG1, CEP295,
KIF21A, BIRC6, SETD6, ACAD9, SLC4A7, C2CD5, SNX18P1Y, CLASP2, ZYG11A, TRIT1, RCOR3, HERC2P3, TAMM41, GLT8D1, PNPLA3, CDCA7, MID1, IL17RB, OR7E128P, TRIM66, DDX39B, NUP85, RP11-486G15.1, REV1, SETD2,
MAT2A, CEP85, PJVK, TAF1D, PPHLN1, CAPN7, S100PBP, SYBU, GTF3C3, LARP4, PGAP2, UBR5, WNT10B, PREPL, SNX18P25, KANSL2, GOLGA8B, CTD-2651B20.4, NEU3, DDX31, IQCB1, CCAR1, ASB9P1, CSPP1, SLC18B1,
PHB1P9, PDCD2, MDN1, UQCC1, NUP155, SYT17, NF1, NDUFS1, AC024937.6, ZNF207, CCT6A3P, EXOSC2, OGT, TSR1, FBXO22, RBM12B, AFG3L2, OR7E162P, ALG10B, RGPD8, NADK2, NKTR, PDCD11, TRIM27, NHLRC2,
TAS2R15P, TSEN2, TOP3A, NEK9, LGR4, TIA1, TNFRSF10B, AARS1, AL356585.1, AL356585.2, ZNF248, WDR3, SRSF2, USP34, DNM1L, ARL17A, FBXO17, SFPQ, RP11-1070B7.3, RP11-114F3.5, CLDN20, MTARC1, MYO19, DCAF8, WDR27,
EIF2B1, FASTKD3, PARP6, SORBS2, CARS1, RMP64, BTAF1, LARS2, PHLPP2, MRE11, SF3B3, GEN1, CNTNAP4, EFCAB13, CDC45, SLC38A2, AC125232.1, TMEM135, ZBED5, UTP20, POTEI, OGA, MSTO1, TAS2R14, PMS1,
VPS13C, GSTT2, UBR4, FANCD2, PDE10A, HPS4, CIAO1, RP4-728D4.3, SMYD4, RANBP2, ICE1, MATR3, PCNX1, YARS2, UMPS, RP11-674I16.2, VWA8, EWSR1, USP9YP4, SLC2A11, CCDC14, SUGP2, RP11-573D15.1, RIF1, TTC14,
PAN2, RP11-619A10.1, AC018463.4, SORT1, PRPSAP2, UBR3, RP11-631M21.7, SNX25, DNAJC10, RP11-123N4.4, VPS26BP1, MRRF, RBM39, ECPAS, RP1-315G1.1, THOC1, AHSA2P, MTHFD1L, PCOLCE2, LRP8, LBHD1, MPV17, SELENOI, RNPC3, BRCA1
